Transcription factor: Zfp72 (zinc finger protein 72)
Species: Mus musculus
Database: DoRothEA, low-confidence levels D and E
Confidence scale: A (highest, curated) to E (lowest, predicted from motifs or co-expression)

Confidence E, positive mode of regulation (142):
- 5730455P16Rik (RIKEN cDNA 5730455P16 gene)
- Aasdh (aminoadipate-semialdehyde dehydrogenase)
- Abhd10 (abhydrolase domain containing 10)
- Akap3 (A kinase anchor protein 3)
- Arv1 (ARV1 homolog, fatty acid homeostasis modulator)
- Asf1a (anti-silencing function 1A histone chaperone)
- Atf7ip (activating transcription factor 7 interacting protein)
- Bbs10 (Bardet-Biedl syndrome 10)
- Bkgd (beta-keto-L-gulonate decarboxylase)
- Brox (BRO1 domain and CAAX motif containing)
- C2cd5 (C2 calcium-dependent domain containing 5)
- Carf (calcium response factor)
- Casp8ap2 (caspase 8 associated protein 2)
- Cbr4 (carbonyl reductase 4)
- Cep192 (centrosomal protein 192)
- Cetn3 (centrin 3)
- Crot (carnitine O-octanoyltransferase)
- Cxxc4 (CXXC finger 4)
- Dbt (dihydrolipoamide branched chain transacylase E2)
- Dema1 (DPM1 ER membrane anchor 1)
- Dhfr (dihydrofolate reductase)
- Dis3l (DIS3 like exosome 3'-5' exoribonuclease)
- Dpy19l4 (dpy-19 like 4)
- Dus4l (dihydrouridine synthase 4 like)
- Dusp19 (dual specificity phosphatase 19)
- Efcab11 (EF-hand calcium binding domain 11)
- Efcab7 (EF-hand calcium binding domain 7)
- Ehhadh (enoyl-Coenzyme A, hydratase/3-hydroxyacyl Coenzyme A dehydrogenase)
- Eri2 (exoribonuclease 2)
- Erlin2 (ER lipid raft associated 2)
- Ermard (ER membrane associated RNA degradation)
- Ermardl2 (ER membrane associated RNA degradation like 2)
- Etfbkmt (electron transfer flavoprotein beta subunit lysine methyltransferase)
- Fam47e (family with sequence similarity 47, member E)
- Gopc (golgi associated PDZ and coiled-coil motif containing)
- Haus3 (HAUS augmin-like complex, subunit 3)
- Hdhd2 (haloacid dehalogenase-like hydrolase domain containing 2)
- Hfe (homeostatic iron regulator)
- Ift70a1 (intraflagellar transport 70A1)
- Ift70a2 (intraflagellar transport 70A2)
- Ift70b (intraflagellar transport 70B)
- Igf1r (insulin-like growth factor I receptor)
- Impact (impact, RWD domain protein)
- Ipp (IAP promoted placental gene)
- Irak1bp1 (interleukin-1 receptor-associated kinase 1 binding protein 1)
- Isca2 (iron-sulfur cluster assembly 2)
- Kbtbd6 (kelch repeat and BTB (POZ) domain containing 6)
- Kbtbd7 (kelch repeat and BTB (POZ) domain containing 7)
- Kdm4a (lysine (K)-specific demethylase 4A)
- Krcc1 (lysine-rich coiled-coil 1)
- Krit1 (KRIT1, ankyrin repeat containing)
- L2hgdh (L-2-hydroxyglutarate dehydrogenase)
- Lancl1 (LanC (bacterial lantibiotic synthetase component C)-like 1)
- Lhx4 (LIM homeobox protein 4)
- Lias (lipoic acid synthetase)
- Lyrm7 (LYR motif containing 7)
- Map10 (microtubule-associated protein 10)
- Mapkapk2 (MAP kinase-activated protein kinase 2)
- Mblac2 (metallo-beta-lactamase domain containing 2)
- Mettl15 (methyltransferase like 15)
- Mppe1 (metallophosphoesterase 1)
- Mrps14 (mitochondrial ribosomal protein S14)
- Msh2 (mutS homolog 2)
- Mtnap1 (mitochondrial nucleoid associated protein 1)
- Mtres1 (mitochondrial transcription rescue factor 1)
- Napepld (N-acyl phosphatidylethanolamine phospholipase D)
- Nicn1 (nicolin 1)
- Ntpcr (nucleoside-triphosphatase, cancer-related)
- Nubpl (nucleotide binding protein-like)
- Nudt12 (nudix hydrolase 12)
- Nudt13 (nudix hydrolase 13)
- Nudt6 (nudix hydrolase 6)
- Nvl (nuclear VCP-like)
- Orc4 (origin recognition complex, subunit 4)
- Osgepl1 (O-sialoglycoprotein endopeptidase-like 1)
- Pcbd2 (pterin 4 alpha carbinolamine dehydratase/dimerization cofactor of hepatocyte nuclear factor 1 alpha (TCF1) 2)
- Pex12 (peroxisomal biogenesis factor 12)
- Pigv (phosphatidylinositol glycan anchor biosynthesis, class V)
- Pla2g12a (phospholipase A2, group XIIA)
- Primpol (primase and polymerase (DNA-directed))
- Ptcd2 (pentatricopeptide repeat domain 2)
- Pter (phosphotriesterase related)
- Ptgr3 (prostaglandin reductase 3)
- Pxmp4 (peroxisomal membrane protein 4)
- Rmi1 (RecQ mediated genome instability 1)
- Rnf170 (ring finger protein 170)
- Rnf180 (ring finger protein 180)
- Rpap2 (RNA polymerase II associated protein 2)
- Rsph3a (radial spoke 3A homolog (Chlamydomonas))
- Rsph3b (radial spoke 3B homolog (Chlamydomonas))
- Sall2 (spalt like transcription factor 2)
- Scrn3 (secernin 3)
- Senp8 (SUMO peptidase family member, NEDD8 specific)
- Setdb2 (SET domain, bifurcated 2)
- Sirt5 (sirtuin 5)
- Skida1 (SKI/DACH domain containing 1)
- Slc12a6 (solute carrier family 12, member 6)
- Slc24a1 (solute carrier family 24 (sodium/potassium/calcium exchanger), member 1)
- Slc35e3 (solute carrier family 35, member E3)
- Slx4ip (SLX4 interacting protein)
- Smarca2 (SWI/SNF related BAF chromatin remodeling complex subunit ATPase 2)
- Smc2 (structural maintenance of chromosomes 2)
- Spg11 (SPG11, spatacsin vesicle trafficking associated)
- Synj2bp (synaptojanin 2 binding protein)
- Tceanc2 (transcription elongation factor A (SII) N-terminal and central domain containing 2)
- Tfcp2 (transcription factor CP2)
- Thnsl1 (threonine synthase-like 1 (bacterial))
- Tmem144 (transmembrane protein 144)
- Tmem232 (transmembrane protein 232)
- Tnrc6b (trinucleotide repeat containing 6b)
- Togaram1 (TOG array regulator of axonemal microtubules 1)
- Triqk (triple QxxK/R motif containing)
- Trmt1l (tRNA methyltransferase 1 like)
- Usf3 (upstream transcription factor family member 3)
- Usp51 (ubiquitin specific protease 51)
- Vps50 (VPS50 EARP/GARPII complex subunit)
- Vps52 (VPS52 GARP complex subunit)
- Wdr31 (WD repeat domain 31)
- Wdr5b (WD repeat domain 5B)
- Yipf4 (Yip1 domain family, member 4)
- Zbtb14 (zinc finger and BTB domain containing 14)
- Zfp14 (zinc finger protein 14)
- Zfp30 (zinc finger protein 30)
- Zfp420 (zinc finger protein 420)
- Zfp457 (zinc finger protein 457)
- Zfp59 (zinc finger protein 59)
- Zfp595 (zinc finger protein 595)
- Zfp60 (zinc finger protein 60)
- Zfp606 (zinc finger protein 606)
- Zfp607a (zinc finger protein 607A)
- Zfp607b (zinc finger protein 607B)
- Zfp62 (zinc finger protein 62)
- Zfp623 (zinc finger protein 623)
- Zfp626 (zinc finger protein 626)
- Zfp738 (zinc finger protein 738)
- Zfp78 (zinc finger protein 78)
- Zfp850 (zinc finger protein 850)
- Zfp953 (zinc finger protein 953)
- Zfp974 (zinc finger protein 974)
- Zmym1 (zinc finger, MYM domain containing 1)
- Zmym4 (zinc finger, MYM-type 4)
- Zmynd12 (zinc finger, MYND domain containing 12)
